DESONIDE
Homo sapiens, DSigDB

Evidence: PubChem bioassay activity

Targets (3):
- AR (androgen receptor): Potency 0.0237 uM
- ESR1 (estrogen receptor 1): Potency 0.5956 uM
- NR3C1 (nuclear receptor subfamily 3 group C member 1): Ratio Potency (uM) 0.0200381 uM
